GO term: glucose-6-phosphate transport
Species: Danio rerio
Database: Gene Ontology annotations
Description: The directed movement of glucose-6-phosphate into, out of or within a cell, or between cells, by means of some agent such as a transporter or pore. Glucose-6-phosphate is a monophosphorylated derivative of glucose with the phosphate group attached to C-6.
Identifier: GO:0015760
Parent terms: is a hexose phosphate transport
Aspect: biological process
Evidence codes: IBA biological aspect of ancestor; ISS sequence or structural similarity

Genes annotated directly (2):
- slc37a2 (solute carrier family 37 member 2): involved in, ISS; IBA
- slc37a4b (solute carrier family 37 member 4b): involved in, IBA
